Organism: Homo sapiens
Source: ChEA3, GTEx co-expression library
Content: the 300 genes whose expression follows the factor's most closely across GTEx samples

Co-expressed genes (300):
KAT8, ZNF865, PCIF1, FAM13A-AS1, GUCA1B, UBOX5, EPC1, RSBN1, LINC02035, LIN37, SH2B2, TMEM81, TFEB, STAT5B, GATAD2B, MAP2K7, RC3H1, SP4, UBR5-DT, SPSB3, ZNF592, RAF1, PANK4, ZNF319, SNRNP35,
APBA3, NFYC, ILKAP, CCDC22, TMCO1, PRDM10, FAM89B, ZNF7, SCNM1, TLR9, ZNF341, MAU2, ZNF333, SPRY3, HSPBAP1, FOXJ2, LINC00173, ZSWIM8-AS1, SSH2, SRRD, ABTB1, BCLAF3, RAB1A, ZNF143, EPS15L1,
ZNF438, TBC1D25, ARSG, ASB16-AS1, ZNF174, AXIN1, BICRA, RNF146, TWF2, USP3, RBM22, TCEANC, DNTTIP1, C2orf68, DDX59, CCDC32, ZNF586, RBM15-AS1, GMEB1, NPFF, QTGAL, NSUN5, VPS72, MTMR14, EZH1,
ALKBH4, PLCL2, LSMEM1, TRIM52-AS1, AP5B1, DYSF, AVIL, ZNF230, DEDD, CDH15, BICRAL, ZNF250, SNAI3, YPEL3, KBTBD4, MTFMT, SHLD1, ZNF671, UBR2, TUBA8, BCL6, PRCC, THAP3, GPATCH8, GPATCH3,
PVRIG, ZNF445, SDR39U1, ZNF784, MEF2D, FLT3, PPP1R3D, SLC22A4, UBE2D1, WASH2P, ST3GAL2, SPTB, ZMAT5, LINC01003, ANK1, CWF19L1, C3orf62, SNRNP48, ZRSR2, TIMM17B, MAP2K6, INTS15, KCNJ12, EIF4E3, YY1AP1,
TMLHE, MEMO1, HCG27, MIIP, TTN-AS1, DNASE1L1, WRAP73, CCNJL, ARMC8, PHF21A, LYSMD1, EMSY, SLC35E2A, KLHL8, VCPKMT, UBXN2B, HYCC2, CDK5RAP1, TOB1-AS1, ARHGAP27P1, ALKBH1, MAP1LC3B2, TAFAZZIN, GPKOW, ZNF142,
MECP2, ZNF346, ALOX12-AS1, RAB37, MTG2, VN1R1, GPATCH1, LSM10, THAP11, CFLAR-AS1, PRANCR, CLDN9, ZNF672, ZNF34, SLC15A4, ACBD6, ZSWIM1, PGS1, ZBTB34, GYG1, SLC43A2, RARA-AS1, LINC00910, JMJD6, LIN7A,
DHPS, SART1, LINC01772, NHSL2, ZNF549, KAT5, ZNF530, MUTYH, ZNF593, BORCS6, NRDE2, PHF12, BACH2, MRPL23-AS1, RIPOR2, CRTC2, RAD51-AS1, KIN, RELT, DHRS13, BANP, CCDC174, RASGRP4, ZNF776, IL6R,
XKR8, DUSP28, CACTIN, AGO2, POU2F1, METTL25, REM2, C14orf93, GPR141, UNKL, PDE6C, SP2, IL16, NRN1L, USP10, ZNF564, GIT2, C9orf72, KCND1, KCNJ2-AS1, AGO4, ST20, CHD7, PRR14, LRFN1,
PEAK3, SMIM15, INKA2, TMEM71, CAPN10-DT, FUT7, ARHGAP26, C19orf38, USF1, YES1, ASB8, TM6SF1, HARS2, LILRB3, ANKLE1, MIF4GD, NUDT17, FPR1, ZNF407, PRKCZ-AS1, RNF31, CHRNA10, UBAP1L, CEACAM4, SNX15,
NLRP12, MSL3, IL18RAP, TNFRSF10C, NR2C2, WHAMM, EXOC6, MAP3K3, SMG1P5, SCN1B, ZNF282, DOK3, ZXDC, PMS2P3, CDK5RAP2, BRICD5, CLEC4A, FBXO38, NFE2, LY6G5C, NLRC4, ZDHHC18, RGL4, SIRPB1, SLC12A9,
LINC00937, ISY1, TTC32, ARL11, KDELR2, NCF2, ADGRG3, S1PR4, RARA, CCDC88B, SIGLEC5, CHMP6, CCDC90B, NCF4, PLXNC1, CFLAR, CNOT4, C16orf54, DNMT3A, DENND4B, MAZ, LILRA2, TBKBP1, SELPLG, CSF3R

Transcription factor: NRF1 (nuclear respiratory factor 1)
